# pleiotropic defects severe early emb WBPhenotype:0000270

Organism: Caenorhabditis elegans
Source: WormEnrichr library Phenotypes WormBase 2018
Set type: genes associated with a phenotype

Genes (122):
aars-2, adss-1, B0250.3, B0250.7, C37C3.2, cct-1, cct-3, cct-4, cct-6, cct-7, cct-8, cyc-2.1, dars-1, dlst-1, ears-1, egl-45, eif-2alpha, eif-3.D, eif-3.E, eif-3.G, erfa-3, F11G11.13, F11G11.15, F53A3.7, F57B9.3,
fars-3, fau-1, glp-4, grl-10, hpo-18, ife-3, iff-1, ifg-1, inf-1, inx-8, laf-1, lars-1, lias-1, nars-1, nhr-23, nhr-61, pars-1, pcf-11, prps-1, puf-11, qars-1, rars-1, rpb-8, rpl-10L, rpl-11.1,
rpl-11.2, rpl-12, rpl-13, rpl-13A, rpl-14, rpl-15, rpl-17, rpl-18, rpl-18A, rpl-19, rpl-21, rpl-23, rpl-23A.2, rpl-24, rpl-26, rpl-27, rpl-27A, rpl-3, rpl-31, rpl-34, rpl-35, rpl-35A, rpl-36, rpl-36A, rpl-37.1,
rpl-37.2, rpl-37A, rpl-39, rpl-4, rpl-5, rpl-6, rpl-7, rpl-7A, rpl-8, rpl-9, rplp-1, rps-10, rps-11, rps-12, rps-13, rps-14, rps-15, rps-15A, rps-17, rps-19, rps-2, rps-20, rps-21, rps-23, rps-26,
rps-27, rps-27A, rps-28, rps-29, rps-3, rps-3A, rps-4, rps-5, rps-6, rps-7, rps-9, rpsa-1, sars-1, snr-4, snr-6, snt-2, tars-1, timm-23, Y48G8AL.7, Y73B3A.18, Y73B3A.9, yars-1
